Organism: Xenopus tropicalis
Source: Gene Ontology annotations
Aspect: molecular function
Evidence codes: IBA biological aspect of ancestor

Genes annotated directly (3):
- lgals3 (lectin, galactoside-binding, soluble, 3): enables, IBA
- LOC100496148 (galectin-4): enables, IBA
- LOC116406955 (galectin-3-like): enables, IBA

Further genes annotated to more specific terms (1):
- lgals1 (lectin, galactoside-binding, soluble, 1, gene 1)

GO term: disaccharide binding
Binding to a disaccharide. Disaccharides are sugars composed of two monosaccharide units.
Identifier: GO:0048030
Parent terms: is a oligosaccharide binding
Child terms with annotated genes: lactose binding (1)
